Organism: Homo sapiens
Source: Human Phenotype Ontology gene annotations

Genes with this phenotype in their diseases (1):
- SERPINE1 (serpin family E member 1): Congenital plasminogen activator inhibitor type 1 deficiency (ORPHA:465, very frequent)

Phenotype: Reduced plasminogen activator inhibitor 1 antigen
Reduced level of plasminogen activator inhibitor 1 antigen.
Identifier: HP:0040249
Parent terms: is a Abnormal circulating plasminogen activator inhibitor 1 activity
